GO term: positive regulation of clathrin-dependent endocytosis
Species: Gallus gallus
Database: Gene Ontology annotations
Description: Any process that activates or increases the frequency, rate or extent of clathrin-mediated endocytosis.
Identifier: GO:2000370
Synonyms: positive regulation of clathrin coated pit-dependent endocytosis; positive regulation of clathrin-mediated endocytosis
Parent terms: is a positive regulation of receptor-mediated endocytosis; is a regulation of clathrin-dependent endocytosis
Regulates: positively regulates clathrin-dependent endocytosis
Aspect: biological process
Evidence codes: IEA electronic annotation

Genes annotated directly (2):
- DAB2 (DAB adaptor protein 2): involved in, IEA
- DGKD (diacylglycerol kinase delta): involved in, IEA
